Organism: Homo sapiens
Source: DGIdb

Targets (4):
- MAPT (microtubule associated protein tau): DTC
- KDM4A (lysine demethylase 4A): DTC
- ATXN2 (ataxin 2): DTC
- GMNN (geminin DNA replication inhibitor): DTC

Compound: 4-HYDROXYDERRICIN
